Organism: Mus musculus
Source: Gene Ontology annotations
Aspect: cellular component
Evidence codes: IBA biological aspect of ancestor; IDA direct assay; IEA electronic annotation; ISO sequence orthology; ISS sequence or structural similarity

Genes annotated directly (5):
- Bcl10 (B cell leukemia/lymphoma 10): part of, IDA PMID:22265677; ISS; IBA; IEA; 1 more
- Card11 (caspase recruitment domain family, member 11): part of, ISS; IEA; ISO
- Card14 (caspase recruitment domain family, member 14): part of, IEA; ISO
- Card9 (caspase recruitment domain family, member 9): part of, IDA PMID:22265677; IBA; IEA; ISO
- Malt1 (MALT1 paracaspase): part of, ISS; IEA; ISO

GO term: CBM complex
A protein complex comprising Bcl10, MALT1 and a CARD domain-containing protein (CARD9, CARD10 or CARD11); plays a role in signal transduction during NF-kappaB activation.
Identifier: GO:0032449
Synonyms: CARMA1-BCL10-Malt1 complex
Parent terms: is a intracellular protein-containing complex
